hippocampus
Rattus norvegicus, TISSUES (Jensen lab), knowledge channel; confidence from 1 to 5

A curved elongated ridge that extends over the floor of the descending horn of each lateral ventricle of the brain and consists of gray matter covered on the ventricular surface with white matter; The hippocampus is a part of the temporal lobe, which has a well established role in learning, memory and emotion.

Identifier: BTO:0000601
Parent terms: part of limbic system; part of temporal lobe
Aspect: BrendaTissueOBO

Genes annotated directly: confidence 4, UniProtKB-RC (45):
Oprl1, Grip1, Cep104, Tle5, Pip5k1c, Kcnd3, Uhmk1-2, Plppr2, Pcdh8, Adra1d, Gad2, Lsamp, Sh2b2, Shank2, Atn1, Arc, Gria2, Actn1, Ccnh, Nr4a3, Kcnv1, Cyp7b1, Cdc42, Tmem158, Ptk2b,
Rnf34, Gria3, Scaf8, Syngap1, Mpped2, Cabin1, Tle4, Ntrk3, Scaf1, Scaf4, Nptx2, Grip2, Vdac2, Celf2, Nrn1, Slc1a1, Synpo, Rffl, Kalrn, Rgs8
